Organism: Homo sapiens
Source: ChEA3 tissue library, endocrine glands
Content: genes co-expressed with the factor in samples of this tissue

Co-expressed genes (300):
GPR26, RFC2, RP11-864G5.1, RP11-104D3.2, CCDC34, TP53RK, DNAH9, SPIN4, SLC17A8, ZNF749, CFAP418, BLOC1S4, RPSAP17, POLE3, CDC20, RPL21P28, RPL5P6, MRPL50P2, PTTG2, CHCHD6, IFI35, CRYBB2, AC090804.1, RP11-555K12.2, DEPDC5,
AC008264.4, RP11-409K15.1, RP11-277B15.1, TUBBP10, RP11-972K6.1, RPL21P131, RP11-272G22.2, MTCO2P15, AKR1D1, EEF1A1P42, RP11-570P14.1, OTX1, TUBB7P, RP11-509M23.1, RP11-196I18.3, GTSE1, HMGN2P27, CDC20P1, DAZAP2P1, RP11-820K3.2, RGPD4, C2orf80, ERP29P1, RP11-211N8.3, PMS2P5,
SPDYA, LRFN1, OSR2, RMI2, CDT1, NUDT15, LYAR, RPL29P33, BUD23, RPS2P35, OTUB2, TRMT61B, GLI4, AC068044.1, PCDHA5, RP11-79P5.3, MIGA2, CDK4P1, HOXA7, RPS2P52, GINS2, AL022067.1, PLA2G4D, CTD-2192J16.24, CCDC28B,
ONECUT1, CNGA1, LGSN, RP4-673D20.3, ZC3H18, PEX11B, TPSB2, TIGD5, CPSF3, KCTD21, RP11-166B2.1, HNRNPCP4, APEX2, PATE4, YBEY, MTCO3P21, BSCL2, RP11-313P13.4, PFDN1, KBTBD8, HYCC1, TRIM6, UPK3B, CTD-2583A14.9, OPA3,
STX1B, DPF2, SPSB4, MSI1, PTTG1, RPL31P7, NSUN7, EXOSC3, HMGN2P4, LEAP2, TST, HDHD3, RP11-180P8.5, CHCHD5, RP11-849H4.2, C8orf76, COPS7A, PDF, ORC1, PCDHA9, MPST, RAD9B, CTD-2369P2.12, INTS12, SENP3-EIF4A1,
AC009060.2, FADS6, BANP, RPSAP69, ARL5C, IMPG2, CUL7, MIS18A, EEF1B2P3, RPL7AP31, PSMA7, HMGN2, GAP43, CENPN, RPUSD2, USP9YP4, RPS7P15, CCT7, ATG9A, HSP90AA2P, EEF1A1P38, ZNF239, FNDC10, ASPSCR1, H2AZ1,
CLNK, DDX56, EXOSC3P1, THNSL1, RPL36AP26, AC017081.1, AC017081.3, APOH, RP11-44F14.1, FBXO5, COMMD8, ZNF326, CAVIN3, UQCC3, WDR12, RADIL, HSPE1P11, RP11-597G23.1, FAU, RP11-6K23.1, COMMD7, ST20-MTHFS, AC098614.2, WDR45, DDT,
FXN, EIF2S2P4, UBIAD1, ACTR3C, RHNO1, LIN37, MTHFS, AC079753.4, TMEM126B, WDHD1, HMGN2P17, GPT2, HSPA9P1, PRELID1, TLR10, RP11-477G18.1, ZFAND4, MND1, CTNNBIP1, CTB-159G17.3, RP11-326E7.1, RIN1, SPMIP5, DLAT, CTRC,
RP11-209M4.1, ITGB3BP, C1orf52, RPS2P4, FAM153A, VSIR, SIKE1, SYT15, FAM9C, MRPS30, SLCO1A2, TMEM216, MED18, NDUFS3, BCL7A, GPRASP2, PORCN, RPS2P46, RAB9A, NADK2, THAP5, H4C3, ZNF566, WDR97, CLUL1,
CTD-2547L16.3, MRPS26, SYNGR1, POPDC1, VSX1, CDC20B, SMC2, BSND, RP11-617J18.1, PEBP1P2, RBBP5, SH3BP2, TIRAP, RP11-393N4.2, RP11-364L4.1, HSF2, DNAH2, TMEM132B, ELP4, HAUS6, FAM153CP, TRHDE, GOLPH3L, TRIM65, PRC1,
LLNLF-187D8.1, RP11-346I3.2, KLHL27, ZBTB45, RPL24P2, CTD-2651B20.5, CCNJL, RPS23P8, SUN3, PCBD2, CHKB-CPT1B, PCDHB13, ZNF417, DCPS, RP11-231P20.2, ZNF329, SHARPIN, STIP1, ATG4B, ANKRD10, EXOSC6, FAM234A, ARNT, RP13-198D9.4, NDUFS8,
MAML3, COX8A, TXNDC12, TGFB2, PHF20, AC024592.12, INIP, TRIM73, FAR2P2, TAS2R4, LGI1, SLA2, UBE2G1, CHMP4C, REEP1, SLC25A34, E2F2, ORAI1, ITGA10, ISG20L2, RHOF, MPC2, PTCD2, CCDC162P, ZKSCAN3

Transcription factor: FOXD2 (forkhead box D2)
